Elevated expression in Late spermatids (cell type) (part 1 of 5)
Homo sapiens, Human Protein Atlas

Genes (2821):
- COL6A5: (group enriched, 12.1 nCPM)
- LCE3A: (cell type enhanced, 2.6 nCPM)
- EMC9: (cell type enhanced, 212.0 nCPM)
- CIMIP3: (group enriched, 1.9 nCPM)
- ANKRD55: (cell type enhanced, 40.1 nCPM)
- FANCM: (cell type enhanced, 345.5 nCPM)
- FLOT2 (flotillin 2): (cell type enhanced, 353.8 nCPM)
- ATP6V1A (ATPase H+ transporting V1 subunit A): (cell type enhanced, 1351.5 nCPM)
- IGLL1: (cell type enhanced, 274.4 nCPM)
- FOXL3: (cell type enriched, 613.6 nCPM)
- MMP21: (cell type enhanced, 27.0 nCPM)
- PRR22: (group enriched, 114.3 nCPM)
- ZNF213 (zinc finger protein 213): (cell type enhanced, 110.0 nCPM)
- SLC25A28: (cell type enhanced, 686.0 nCPM)
- NEFM: (cell type enhanced, 178.3 nCPM)
- NGLY1: (cell type enhanced, 1594.6 nCPM)
- FUZ: (group enriched, 3322.5 nCPM)
- DIS3: (cell type enhanced, 222.5 nCPM)
- CIMAP1D: (cell type enriched, 2265.5 nCPM)
- CPT1B: (cell type enhanced, 21.4 nCPM)
- SARAF: (cell type enhanced, 1495.7 nCPM)
- WDR91: (cell type enhanced, 95.2 nCPM)
- KLF16: (cell type enhanced, 53.0 nCPM)
- ZIM2: (cell type enhanced, 59.1 nCPM)
- CERS1: (cell type enhanced, 124.5 nCPM)
- RPP38: (cell type enhanced, 306.2 nCPM)
- C10orf105: (cell type enhanced, 7.4 nCPM)
- TGFB3: (cell type enhanced, 72.4 nCPM)
- PRR23C: (group enriched, 4.5 nCPM)
- LHX2: (cell type enhanced, 36.5 nCPM)
- OPN3: (cell type enhanced, 160.0 nCPM)
- KLHL35: (cell type enhanced, 39.1 nCPM)
- ZNF679: (group enriched, 8.2 nCPM)
- TNNI3: (group enriched, 367.6 nCPM)
- SMIM47: (cell type enriched, 10828.6 nCPM)
- LMNB1: (cell type enhanced, 105.0 nCPM)
- IFIH1: (cell type enhanced, 93.1 nCPM)
- NT5C1B-RDH14 (NT5C1B-RDH14 readthrough): (group enriched, 99.4 nCPM)
- TRIM36: (group enriched, 7747.3 nCPM)
- SLC35A4: (cell type enhanced, 251.4 nCPM)
- ARL2: (group enriched, 290.5 nCPM)
- AP5M1: (cell type enhanced, 142.6 nCPM)
- CCNY: (cell type enriched, 6771.8 nCPM)
- AEN: (cell type enhanced, 95.9 nCPM)
- SLC10A4 (solute carrier family 10 member 4): (cell type enhanced, 7.0 nCPM)
- CRLS1: (cell type enhanced, 40.9 nCPM)
- CHRNB4: (group enriched, 135.3 nCPM)
- DESI1: (cell type enhanced, 809.6 nCPM)
- GFRA4 (GDNF family receptor alpha 4): (cell type enhanced, 5.1 nCPM)
- GNG2: (cell type enhanced, 1785.1 nCPM)
- MC5R: (group enriched, 9.0 nCPM)
- AGFG1: (cell type enhanced, 585.8 nCPM)
- ENSG00000283761: (cell type enhanced, 4.7 nCPM)
- MMEL1: (cell type enhanced, 8.4 nCPM)
- S1PR2: (cell type enriched, 111.5 nCPM)
- PSORS1C1: (cell type enriched, 419.2 nCPM)
- WDR53 (WD repeat domain 53): (group enriched, 147.1 nCPM)
- ZMIZ1 (zinc finger MIZ-type containing 1): (cell type enhanced, 426.8 nCPM)
- ADGRF3: (cell type enhanced, 52.9 nCPM)
- MIIP: (cell type enhanced, 70.8 nCPM)
- GPI: (cell type enriched, 1200.6 nCPM)
- CCDC192: (cell type enhanced, 140.2 nCPM)
- TECR: (cell type enhanced, 1461.5 nCPM)
- MEX3C: (group enriched, 848.8 nCPM)
- CDK16: (cell type enhanced, 157.1 nCPM)
- ISCA1: (cell type enhanced, 770.4 nCPM)
- PRRT2: (cell type enhanced, 11.9 nCPM)
- HK1: (cell type enhanced, 1797.7 nCPM)
- FKBP8: (cell type enhanced, 2216.9 nCPM)
- PRDM11: (cell type enhanced, 85.2 nCPM)
- CABS1: (cell type enriched, 8200.5 nCPM)
- CATSPERZ (catsper channel auxiliary subunit zeta): (cell type enhanced, 73.4 nCPM)
- DUSP14: (cell type enhanced, 3.9 nCPM)
- PTPMT1: (cell type enhanced, 849.5 nCPM)
- ANTXRL: (group enriched, 50.1 nCPM)
- FAM90A1: (cell type enhanced, 5.4 nCPM)
- IL37: (cell type enhanced, 3.1 nCPM)
- HTR1E: (cell type enhanced, 51.0 nCPM)
- SEPTIN4 (septin 4): (cell type enhanced, 119.6 nCPM)
- TUSC2: (cell type enhanced, 584.3 nCPM)
- CPSF1: (cell type enhanced, 53.9 nCPM)
- SPATA9: (group enriched, 730.2 nCPM)
- DHRS3: (cell type enhanced, 561.2 nCPM)
- GUCY2D: (cell type enhanced, 32.3 nCPM)
- RPRD1A: (cell type enhanced, 555.2 nCPM)
- IZUMO3: (group enriched, 142.5 nCPM)
- C1orf162: (cell type enhanced, 138.2 nCPM)
- CIMAP3: (cell type enhanced, 642.0 nCPM)
- RIMBP3C: (group enriched, 78.9 nCPM)
- TP53I11: (cell type enriched, 958.0 nCPM)
- ADAD2: (cell type enhanced, 28.0 nCPM)
- ZDHHC1: (cell type enhanced, 305.8 nCPM)
- MPC1L: (cell type enhanced, 577.6 nCPM)
- CEP20 (centrosomal protein 20): (cell type enhanced, 736.2 nCPM)
- AGBL5: (group enriched, 555.2 nCPM)
- TROAP: (cell type enhanced, 103.5 nCPM)
- SH2D7 (SH2 domain containing 7): (cell type enhanced, 224.9 nCPM)
- TMEM139: (cell type enhanced, 23.5 nCPM)
- LPAR6: (cell type enhanced, 412.9 nCPM)
- UBXN8: (cell type enhanced, 290.5 nCPM)
- IHO1: (cell type enhanced, 57.2 nCPM)
- PRM2: (cell type enriched, 867689.8 nCPM)
- FLOT1: (cell type enhanced, 140.1 nCPM)
- ACTL7A: (cell type enriched, 7542.9 nCPM)
- ATP6V1C1: (cell type enhanced, 279.2 nCPM)
- GALNT16: (cell type enhanced, 40.6 nCPM)
- DSE: (cell type enhanced, 523.0 nCPM)
- NBPF4: (cell type enhanced, 1.6 nCPM)
- SLAIN2: (cell type enhanced, 563.9 nCPM)
- PRAMEF1: (group enriched, 2.9 nCPM)
- GLUL: (group enriched, 15525.6 nCPM)
- TBR1: (cell type enriched, 58.7 nCPM)
- POTEC: (cell type enhanced, 1.9 nCPM)
- SPATA21: (cell type enhanced, 66.1 nCPM)
- CIMAP1A: (group enriched, 23.5 nCPM)
- OR52N2: (cell type enhanced, 6.1 nCPM)
- MRPL55: (cell type enhanced, 322.9 nCPM)
- SLC67A1: (cell type enhanced, 684.6 nCPM)
- SPATA20: (group enriched, 2405.3 nCPM)
- ZP1: (cell type enriched, 138.5 nCPM)
- MNMIP1: (cell type enhanced, 90.0 nCPM)
- REXO4: (cell type enhanced, 69.4 nCPM)
- ANAPC2 (anaphase promoting complex subunit 2): (cell type enhanced, 85.9 nCPM)
- PHF1: (cell type enhanced, 115.0 nCPM)
- SRRM5: (cell type enhanced, 84.2 nCPM)
- HIC2: (cell type enhanced, 52.0 nCPM)
- GPR63: (cell type enhanced, 55.8 nCPM)
- TEX44: (cell type enriched, 5983.0 nCPM)
- PPP2R5A: (cell type enhanced, 902.4 nCPM)
- CTDSP2: (cell type enhanced, 255.0 nCPM)
- CPXM2 (carboxypeptidase X, M14 family member 2): (cell type enhanced, 562.8 nCPM)
- TNN: (cell type enhanced, 3.5 nCPM)
- GPT: (cell type enhanced, 95.6 nCPM)
- PGAM5 (PGAM family member 5, mitochondrial serine/threonine protein phosphatase): (cell type enhanced, 32.4 nCPM)
- ANKRD13A: (cell type enhanced, 258.2 nCPM)
- SPATA22: (cell type enhanced, 192.3 nCPM)
- BPIFC: (group enriched, 12.7 nCPM)
- ABHD8: (cell type enhanced, 496.0 nCPM)
- DYNLL2: (group enriched, 1191.9 nCPM)
- TSSK6: (cell type enriched, 18236.6 nCPM)
- NRDC: (cell type enhanced, 2895.0 nCPM)
- LRRIQ1 (leucine rich repeats and IQ motif containing 1): (cell type enhanced, 357.4 nCPM)
- RNF133: (group enriched, 98.5 nCPM)
- GPR26: (cell type enhanced, 1.8 nCPM)
- DUX4: (cell type enhanced, 2.6 nCPM)
- LYZL1: (group enriched, 263.5 nCPM)
- BANF2: (group enriched, 4210.1 nCPM)
- PDYN: (group enriched, 178.1 nCPM)
- DNAJC5: (cell type enhanced, 200.3 nCPM)
- G2E3: (group enriched, 356.7 nCPM)
- HEY2: (cell type enhanced, 104.8 nCPM)
- AK6: (group enriched, 379.8 nCPM)
- ENSG00000283765: (group enriched, 4.1 nCPM)
- TNP1: (group enriched, 175963.3 nCPM)
- ARL4A: (cell type enriched, 6441.7 nCPM)
- DCAF1: (group enriched, 540.3 nCPM)
- ARHGAP35: (cell type enriched, 1189.7 nCPM)
- WDR64: (group enriched, 240.6 nCPM)
- C20orf141: (cell type enriched, 4880.9 nCPM)
- CDH23: (cell type enhanced, 100.4 nCPM)
- SATL1: (cell type enhanced, 28.5 nCPM)
- SLC25A33: (cell type enhanced, 332.9 nCPM)
- OPRM1 (opioid receptor mu 1): (cell type enhanced, 76.5 nCPM)
- IBA57: (cell type enhanced, 48.1 nCPM)
- PPP3R2: (group enriched, 1.8 nCPM)
- DNPEP (aspartyl aminopeptidase): (cell type enhanced, 716.2 nCPM)
- TBC1D10B: (cell type enhanced, 57.9 nCPM)
- VPS45: (cell type enhanced, 397.0 nCPM)
- ABHD16B: (group enriched, 432.1 nCPM)
- ACOT8: (cell type enhanced, 145.8 nCPM)
- DYNLRB2: (group enriched, 1174.1 nCPM)
- OR5A2: (cell type enhanced, 1.2 nCPM)
- GFRA3: (group enriched, 34.5 nCPM)
- DNAJB13: (cell type enhanced, 80.8 nCPM)
- RTP2: (cell type enhanced, 3.6 nCPM)
- PWWP2B: (cell type enhanced, 117.3 nCPM)
- WBP2: (cell type enhanced, 484.7 nCPM)
- EVA1C: (cell type enhanced, 412.9 nCPM)
- FAM177A1: (cell type enhanced, 704.6 nCPM)
- BBIP1: (cell type enhanced, 695.6 nCPM)
- FAM216A: (group enriched, 78.2 nCPM)
- FLT1: (cell type enhanced, 279.5 nCPM)
- HERPUD2: (cell type enhanced, 984.6 nCPM)
- AK8: (cell type enhanced, 200.3 nCPM)
- SPATA6: (cell type enriched, 6642.1 nCPM)
- ENOX1: (cell type enhanced, 418.0 nCPM)
- GRP (gastrin releasing peptide): (cell type enhanced, 16.7 nCPM)
- DUSP28: (cell type enhanced, 52.9 nCPM)
- METTL21C: (cell type enhanced, 7.8 nCPM)
- OSBP2: (cell type enhanced, 613.6 nCPM)
- C4orf36: (group enriched, 123.1 nCPM)
- RAD51D: (group enriched, 168.5 nCPM)
- SSR4: (cell type enhanced, 2866.6 nCPM)
- PRPH: (cell type enhanced, 1452.4 nCPM)
- GNPAT: (cell type enhanced, 214.1 nCPM)
- FBXO10: (cell type enhanced, 42.2 nCPM)
- FHL5: (group enriched, 1946.7 nCPM)
- NBR1: (cell type enriched, 1686.7 nCPM)
- AKAP19: (cell type enhanced, 1845.1 nCPM)
- LRRC74A: (group enriched, 186.0 nCPM)
- ZNF599 (zinc finger protein 599): (cell type enhanced, 45.3 nCPM)
- AKT1S1: (cell type enhanced, 2.0 nCPM)
- DCDC2C: (cell type enhanced, 103.8 nCPM)
- MLST8: (cell type enhanced, 181.4 nCPM)
- TIMM10: (cell type enhanced, 389.4 nCPM)
- DNAJC5B: (group enriched, 4363.1 nCPM)
- NUDT1: (cell type enhanced, 167.4 nCPM)
- RNF125: (cell type enhanced, 16.6 nCPM)
- PJA1: (cell type enhanced, 43.9 nCPM)
- C2orf69: (cell type enhanced, 114.5 nCPM)
- CCDC150: (cell type enhanced, 22.1 nCPM)
- CFAP45: (cell type enhanced, 61.4 nCPM)
- UGT3A1: (cell type enhanced, 26.0 nCPM)
- ZMYND10 (zinc finger MYND-type containing 10): (cell type enhanced, 649.7 nCPM)
- RMDN2: (cell type enhanced, 240.4 nCPM)
- TRIP13: (cell type enhanced, 330.5 nCPM)
- OSGIN2: (cell type enhanced, 336.4 nCPM)
- ZNF541: (cell type enhanced, 26.5 nCPM)
- POLL: (cell type enhanced, 84.5 nCPM)
- SPANXN3: (group enriched, 316.8 nCPM)
- WHRN: (cell type enhanced, 280.5 nCPM)
- SPEM1: (cell type enriched, 3332.3 nCPM)
- CCDC116: (group enriched, 269.9 nCPM)
- ZNF677: (group enriched, 538.5 nCPM)
- ZHX1: (cell type enhanced, 13.8 nCPM)
- KCNU1: (group enriched, 32.0 nCPM)
- PRUNE1: (cell type enhanced, 99.1 nCPM)
- SPCS1: (cell type enhanced, 2009.5 nCPM)
- ARMC6: (cell type enhanced, 88.8 nCPM)
- HCN4: (group enriched, 83.4 nCPM)
- ELL: (cell type enhanced, 305.3 nCPM)
- TEX48: (group enriched, 1354.1 nCPM)
- CLIP3 (CAP-Gly domain containing linker protein 3): (cell type enhanced, 38.2 nCPM)
- CFAP92: (cell type enhanced, 320.6 nCPM)
- LYSMD2: (cell type enhanced, 133.6 nCPM)
- UBQLNL: (group enriched, 6.7 nCPM)
- CASP2: (cell type enhanced, 78.0 nCPM)
- TMEM150A: (cell type enhanced, 90.2 nCPM)
- IGKV6D-21: (group enriched, 44.0 nCPM)
- TCP1: (cell type enhanced, 1013.5 nCPM)
- SMIM9: (group enriched, 12.9 nCPM)
- DDX39A: (cell type enhanced, 380.3 nCPM)
- ROPN1: (group enriched, 705.7 nCPM)
- SEBOX: (cell type enhanced, 8.1 nCPM)
- RCC1: (cell type enriched, 1378.5 nCPM)
- SLC5A2: (cell type enhanced, 262.5 nCPM)
- PKM: (cell type enhanced, 3109.8 nCPM)
- ATOH8: (cell type enhanced, 48.6 nCPM)
- RMI1: (cell type enhanced, 80.8 nCPM)
- CORT (cortistatin): (cell type enhanced, 8.1 nCPM)
- NAA40 (N-alpha-acetyltransferase 40, NatD catalytic subunit): (cell type enhanced, 195.3 nCPM)
- LRRC43: (cell type enhanced, 64.3 nCPM)
- MGAT3: (cell type enhanced, 42.6 nCPM)
- HPS1: (cell type enhanced, 26.3 nCPM)
- SKOR1: (cell type enhanced, 3.4 nCPM)
- FRMD6: (cell type enhanced, 769.2 nCPM)
- PAFAH1B1: (cell type enhanced, 3382.9 nCPM)
- SEMG2: (cell type enhanced, 5.2 nCPM)
- ARHGAP28: (cell type enhanced, 704.2 nCPM)
- SPMIP6 (sperm microtubule inner protein 6): (cell type enhanced, 4568.5 nCPM)
- PKLR: (group enriched, 7.0 nCPM)
- OR8G3: (cell type enhanced, 5.8 nCPM)
- CFAP20DC: (cell type enhanced, 176.3 nCPM)
- METTL22: (cell type enriched, 641.8 nCPM)
- POLB: (cell type enhanced, 225.5 nCPM)
- UTS2R: (cell type enhanced, 8.4 nCPM)
- PIGQ (phosphatidylinositol glycan anchor biosynthesis class Q): (cell type enhanced, 108.3 nCPM)
- DEFB134: (group enriched, 4.8 nCPM)
- ZFAND6 (zinc finger AN1-type containing 6): (cell type enhanced, 841.8 nCPM)
- NKX2-8: (cell type enhanced, 4.1 nCPM)
- FSTL4: (cell type enhanced, 238.7 nCPM)
- GSTT4: (group enriched, 206.1 nCPM)
- MSANTD5 (Myb/SANT DNA binding domain containing 5): (cell type enriched, 2.2 nCPM)
- ENSG00000285749: (cell type enriched, 670.4 nCPM)
- SAXO4: (group enriched, 625.9 nCPM)
- FZD9: (cell type enhanced, 20.6 nCPM)
- KIAA0319: (cell type enhanced, 153.1 nCPM)
- SUCLA2: (cell type enhanced, 485.9 nCPM)
- EIF5A2: (cell type enhanced, 1292.1 nCPM)
- CCL4: (cell type enhanced, 47.3 nCPM)
- TRGC2: (cell type enhanced, 14.2 nCPM)
- CAPZB: (cell type enhanced, 6076.1 nCPM)
- TAFA3: (cell type enhanced, 26.2 nCPM)
- SAMD4A: (cell type enhanced, 3388.9 nCPM)
- WDR82: (cell type enhanced, 309.5 nCPM)
- TIAM2: (cell type enhanced, 479.3 nCPM)
- CYSTM1: (cell type enhanced, 2584.8 nCPM)
- ZFAND3: (cell type enhanced, 5205.3 nCPM)
- ALLC (allantoicase): (cell type enhanced, 42.0 nCPM)
- IQCE: (cell type enhanced, 557.6 nCPM)
- CUTA: (cell type enhanced, 484.2 nCPM)
- DLGAP3: (cell type enhanced, 30.8 nCPM)
- FREM1: (cell type enhanced, 202.6 nCPM)
- PRSS54: (group enriched, 291.3 nCPM)
- TARBP2: (cell type enhanced, 42.1 nCPM)
- CCT2: (cell type enhanced, 576.2 nCPM)
- SLC7A3: (cell type enhanced, 3.1 nCPM)
- KRT25 (keratin 25): (group enriched, 13.1 nCPM)
- TRAPPC2L: (cell type enhanced, 631.2 nCPM)
- FIGNL2: (cell type enhanced, 19.3 nCPM)
- RAB1A: (cell type enhanced, 1610.3 nCPM)
- STPG4: (cell type enhanced, 47.1 nCPM)
- CATSPERG (catsper channel auxiliary subunit gamma): (cell type enhanced, 95.7 nCPM)
- ICA1: (cell type enhanced, 1438.0 nCPM)
- SPATA16: (group enriched, 179.5 nCPM)
- ZNF705G: (group enriched, 31.6 nCPM)
- EHMT2: (cell type enhanced, 31.0 nCPM)
- TUBA4A: (cell type enhanced, 1173.7 nCPM)
- ARHGEF39 (Rho guanine nucleotide exchange factor 39): (cell type enhanced, 50.8 nCPM)
- CDNF: (cell type enriched, 476.1 nCPM)
- DEFB123: (group enriched, 59.7 nCPM)
- CRAT: (cell type enhanced, 977.3 nCPM)
- GALC (galactosylceramidase): (cell type enhanced, 121.8 nCPM)
- FAAH: (cell type enhanced, 222.4 nCPM)
- C16orf90: (group enriched, 779.3 nCPM)
- LRRIQ4: (group enriched, 40.7 nCPM)
- ASB5: (cell type enhanced, 527.3 nCPM)
- GPS2 (G protein pathway suppressor 2): (cell type enhanced, 22.6 nCPM)
- NLRP4: (cell type enhanced, 6.7 nCPM)
- AGPAT1: (cell type enhanced, 10.8 nCPM)
- OCM (oncomodulin): (cell type enhanced, 3.6 nCPM)
- AFAP1L1: (cell type enhanced, 67.3 nCPM)
- GTPBP2 (GTP binding protein 2): (cell type enhanced, 94.2 nCPM)
- UCK1: (cell type enhanced, 50.7 nCPM)
- C13orf46: (cell type enhanced, 24.5 nCPM)
- GTF2A2: (cell type enhanced, 1039.0 nCPM)
- EIF1: (cell type enhanced, 10962.2 nCPM)
- CASP14: (cell type enhanced, 6.2 nCPM)
- CYB5R4: (cell type enhanced, 652.3 nCPM)
- KRT33A: (group enriched, 1.7 nCPM)
- HGH1: (cell type enhanced, 43.0 nCPM)
- PRKACG: (group enriched, 119.7 nCPM)
- LYL1: (cell type enhanced, 1265.1 nCPM)
- TEX51: (group enriched, 294.7 nCPM)
- MGAT5B: (cell type enhanced, 18.8 nCPM)
- UROS: (cell type enhanced, 188.6 nCPM)
- MS4A5: (group enriched, 1493.2 nCPM)
- PPP1CC: (cell type enhanced, 1272.4 nCPM)
- VSTM1: (cell type enhanced, 28.5 nCPM)
- FBXO39: (group enriched, 726.6 nCPM)
- PROCA1: (cell type enriched, 12075.9 nCPM)
- KIAA0513: (cell type enhanced, 455.7 nCPM)
- PLK4: (cell type enhanced, 139.2 nCPM)
- CSNK1G1: (cell type enhanced, 286.8 nCPM)
- ENSG00000257390: (cell type enhanced, 6.3 nCPM)
- FAM234B: (cell type enhanced, 40.8 nCPM)
- RAPSN: (cell type enhanced, 21.9 nCPM)
- TIPE1: (group enriched, 1467.0 nCPM)
- ITPR3 (inositol 1,4,5-trisphosphate receptor type 3): (cell type enhanced, 339.9 nCPM)
- DUS4L: (cell type enhanced, 5.6 nCPM)
- SBDS: (cell type enhanced, 2814.4 nCPM)
- SMCP (sperm mitochondria associated cysteine rich protein): (cell type enriched, 24930.0 nCPM)
- PEX11G: (cell type enhanced, 121.4 nCPM)
- DHRS7C: (cell type enhanced, 27.7 nCPM)
- MPC2: (cell type enhanced, 8598.6 nCPM)
- INA: (cell type enhanced, 37.7 nCPM)
- MBD3L1: (group enriched, 168.8 nCPM)
- OR14A2: (cell type enhanced, 6.1 nCPM)
- TMCO5A: (cell type enriched, 6178.1 nCPM)
- LAMP1 (lysosome associated membrane protein 1): (cell type enhanced, 1055.2 nCPM)
- TMEM95: (group enriched, 4.3 nCPM)
- PPM1M: (cell type enhanced, 30.1 nCPM)
- DMRTB1: (cell type enhanced, 207.1 nCPM)
- TBC1D21: (group enriched, 1706.8 nCPM)
- KARS1 (lysyl-tRNA synthetase 1): (cell type enhanced, 394.5 nCPM)
- TMEM248 (transmembrane protein 248): (cell type enhanced, 271.4 nCPM)
- CLCNKA: (cell type enhanced, 394.7 nCPM)
- ZNF583: (cell type enhanced, 52.4 nCPM)
- C1orf167: (cell type enhanced, 30.9 nCPM)
- YBX1: (cell type enhanced, 3964.9 nCPM)
- KNSTRN: (group enriched, 939.6 nCPM)
- GLRA3: (cell type enhanced, 30.7 nCPM)
- CIMIP1 (ciliary microtubule inner protein 1): (cell type enhanced, 589.3 nCPM)
- PLPP6: (cell type enhanced, 63.5 nCPM)
- LCTL: (cell type enhanced, 15.6 nCPM)
- DHX34: (cell type enhanced, 106.8 nCPM)
- RNF32: (group enriched, 780.3 nCPM)
- ARHGAP19: (cell type enhanced, 2.8 nCPM)
- NLRP11: (cell type enhanced, 8.0 nCPM)
- SLC33A1 (solute carrier family 33 member 1): (cell type enhanced, 11.3 nCPM)
- H2AP: (cell type enriched, 2063.3 nCPM)
- CCDC159: (group enriched, 378.0 nCPM)
- SARS2: (cell type enhanced, 7.7 nCPM)
- TSLP: (cell type enhanced, 38.8 nCPM)
- LCA5L: (group enriched, 684.6 nCPM)
- HIP1: (cell type enhanced, 2445.9 nCPM)
- DDX3Y: (cell type enhanced, 1005.1 nCPM)
- TMEM183A: (cell type enhanced, 97.3 nCPM)
- ZNF664: (group enriched, 63.7 nCPM)
- TCEAL5: (cell type enhanced, 25.2 nCPM)
- UBQLN3: (group enriched, 47.1 nCPM)
- CYLC1: (group enriched, 2138.5 nCPM)
- SUN1: (cell type enhanced, 847.2 nCPM)
- TSGA10IP: (group enriched, 89.0 nCPM)
- MCM4: (cell type enhanced, 110.6 nCPM)
- TAAR2: (group enriched, 2.4 nCPM)
- H3Y1: (group enriched, 3.4 nCPM)
- CIB1 (calcium and integrin binding 1): (cell type enhanced, 2494.8 nCPM)
- C8orf90: (group enriched, 72.0 nCPM)
- HHIPL2: (group enriched, 42.2 nCPM)
- TRABD2A: (cell type enhanced, 389.9 nCPM)
- TZMP1 (transition zone microprotein 1): (cell type enhanced, 233.7 nCPM)
- IL17D: (cell type enhanced, 53.1 nCPM)
- DNAJB12: (cell type enhanced, 347.2 nCPM)
- TP53TG3D: (cell type enhanced, 17.7 nCPM)
- SWI5: (group enriched, 1650.8 nCPM)
- DNAJC4: (cell type enriched, 6443.7 nCPM)
- PRMT2IP: (cell type enhanced, 144.8 nCPM)
- BACH1: (cell type enhanced, 651.8 nCPM)
- CDC25A: (cell type enhanced, 48.1 nCPM)
- MEA1: (group enriched, 2897.5 nCPM)
- SPMAP2: (cell type enriched, 994.7 nCPM)
- EPHA8: (cell type enhanced, 18.7 nCPM)
- NECTIN3: (cell type enhanced, 392.1 nCPM)
- NOSTRIN: (cell type enhanced, 77.8 nCPM)
- HOMEZ: (group enriched, 91.7 nCPM)
- TP53INP2: (cell type enhanced, 585.1 nCPM)
- CAPN11: (cell type enhanced, 11.3 nCPM)
- EEF2K: (cell type enhanced, 96.2 nCPM)
- TLCD3B: (cell type enhanced, 83.7 nCPM)
- C6: (cell type enhanced, 96.3 nCPM)
- LRRC27: (group enriched, 1552.2 nCPM)
- SYT6: (cell type enhanced, 26.4 nCPM)
- SOCS7: (group enriched, 569.4 nCPM)
- ENSG00000272980: (cell type enhanced, 39.2 nCPM)
- FAM174C: (cell type enhanced, 574.4 nCPM)
- PSPH: (cell type enhanced, 156.8 nCPM)
- SORBS3: (cell type enriched, 931.3 nCPM)
- SPATA24: (group enriched, 3994.5 nCPM)
- FKBP1A: (cell type enhanced, 30.3 nCPM)
- TMEM222: (cell type enhanced, 137.6 nCPM)
- DDA1: (cell type enhanced, 158.8 nCPM)
- ELOB: (cell type enriched, 12046.4 nCPM)
- PIAS2: (cell type enhanced, 799.5 nCPM)
- TIFAB: (group enriched, 16.0 nCPM)
- GNL1: (cell type enhanced, 125.6 nCPM)
- TMEM247: (group enriched, 448.3 nCPM)
- RABIF: (cell type enriched, 5434.8 nCPM)
- ANGPT4: (cell type enhanced, 29.9 nCPM)
- KLHL12: (cell type enhanced, 118.7 nCPM)
- PPP1R17: (group enriched, 178.6 nCPM)
- STMP1: (cell type enhanced, 1997.6 nCPM)
- TMEM270: (group enriched, 387.4 nCPM)
- ENSG00000285982: (cell type enhanced, 684.2 nCPM)
- MUS81: (cell type enhanced, 263.3 nCPM)
- SDC3: (cell type enhanced, 153.5 nCPM)
- SPDYE6: (cell type enhanced, 30.3 nCPM)
- NT5C1B: (group enriched, 14.6 nCPM)
- PLAAT1: (cell type enhanced, 174.4 nCPM)
- KLHL10: (cell type enhanced, 900.6 nCPM)
- IL17B: (cell type enhanced, 7.2 nCPM)
- OR2J3: (group enriched, 2.9 nCPM)
- ANO1: (cell type enhanced, 197.4 nCPM)
- KDM4D: (cell type enhanced, 55.4 nCPM)
- PRKAA1: (cell type enhanced, 707.5 nCPM)
- POFUT3: (cell type enhanced, 433.7 nCPM)
- PLA2G4E: (cell type enhanced, 26.7 nCPM)
- ABCC12: (cell type enhanced, 6.2 nCPM)
- RPL29: (cell type enhanced, 6589.3 nCPM)
- STAMBP: (cell type enhanced, 211.9 nCPM)
- ENSG00000285283: (group enriched, 49.3 nCPM)
- MTNAP1: (group enriched, 149.2 nCPM)
- NME5: (cell type enhanced, 351.1 nCPM)
- KCNJ5: (cell type enhanced, 24.1 nCPM)
- TMEM119: (cell type enhanced, 12.6 nCPM)
- RNF139: (group enriched, 1594.5 nCPM)
- TMEM210: (group enriched, 2538.9 nCPM)
- ZNF555: (group enriched, 114.6 nCPM)
- ZFP91: (cell type enhanced, 12.5 nCPM)
- PRDX4: (cell type enhanced, 1561.4 nCPM)
- PDE4A: (cell type enhanced, 399.1 nCPM)
- DNAH10: (group enriched, 109.9 nCPM)
- FAM241B: (cell type enhanced, 28.7 nCPM)
- ZSCAN10: (cell type enhanced, 1.1 nCPM)
- LRFN4: (cell type enhanced, 45.1 nCPM)
- NF2: (cell type enhanced, 176.3 nCPM)
- RAI14: (cell type enhanced, 575.4 nCPM)
- COIL: (cell type enhanced, 905.2 nCPM)
- AP4M1: (cell type enhanced, 134.6 nCPM)
- DHRS4L2 (dehydrogenase/reductase 4 like 2): (cell type enhanced, 13.5 nCPM)
- HYLS1: (cell type enhanced, 82.5 nCPM)
- ADAM21 (ADAM metallopeptidase domain 21): (cell type enhanced, 224.6 nCPM)
- KRT72: (group enriched, 111.4 nCPM)
- OR56A3: (cell type enhanced, 1.1 nCPM)
- SPATA31E1: (group enriched, 20.7 nCPM)
- KRT79: (group enriched, 3.9 nCPM)
- FAIM2: (cell type enhanced, 57.9 nCPM)
- CIMIP7: (group enriched, 137.5 nCPM)
- FZR1: (cell type enhanced, 307.9 nCPM)
- GARIN3: (group enriched, 524.5 nCPM)
- NPC1L1: (cell type enhanced, 9.3 nCPM)
- ACP1: (group enriched, 3346.1 nCPM)
- ZNF345: (cell type enhanced, 261.8 nCPM)
- MROH7: (cell type enriched, 490.2 nCPM)
- ADIG: (cell type enriched, 1119.6 nCPM)
- H2AJ (H2A.J histone): (cell type enhanced, 6091.5 nCPM)
- SCN10A: (cell type enhanced, 4.6 nCPM)
- LMNTD2: (group enriched, 114.8 nCPM)
- ZPR1: (group enriched, 624.6 nCPM)
- RNF181: (cell type enhanced, 345.2 nCPM)
- EEF2KMT: (group enriched, 492.1 nCPM)
- H2AL3: (cell type enriched, 115.3 nCPM)
- UBXN10: (group enriched, 207.2 nCPM)
- P3R3URF: (cell type enriched, 6211.2 nCPM)
- SPATA19: (group enriched, 3139.9 nCPM)
- FAM187B (family with sequence similarity 187 member B): (cell type enriched, 3917.3 nCPM)
- MPP3: (cell type enhanced, 101.4 nCPM)
- RNASE11: (group enriched, 53.8 nCPM)
- RUMY1: (cell type enhanced, 12.1 nCPM)
- CNN1: (cell type enhanced, 741.2 nCPM)
- ENSG00000273554: (group enriched, 6.4 nCPM)
- JMJD4: (cell type enhanced, 331.7 nCPM)
- COLGALT2 (collagen beta(1-O)galactosyltransferase 2): (cell type enhanced, 106.2 nCPM)
- C22orf23: (group enriched, 480.5 nCPM)
- ARPP19: (cell type enriched, 5539.0 nCPM)
- TSPYL5: (group enriched, 783.4 nCPM)
- CABLES2 (Cdk5 and Abl enzyme substrate 2): (cell type enhanced, 38.5 nCPM)
- E2F7: (cell type enhanced, 112.0 nCPM)
- CCHCR1: (cell type enhanced, 174.5 nCPM)
- PSPN: (cell type enriched, 55.8 nCPM)
- SPATA31G1: (cell type enhanced, 47.1 nCPM)
- TMEM190: (cell type enhanced, 217.9 nCPM)
- EIF3G: (cell type enriched, 2427.0 nCPM)
- MZT2B: (cell type enhanced, 2051.3 nCPM)
- GGTLC2: (group enriched, 55.3 nCPM)
- SLC5A9: (cell type enhanced, 19.3 nCPM)
- TLCD4: (cell type enhanced, 18.3 nCPM)
- SBK2: (group enriched, 8.6 nCPM)
- FSCB: (group enriched, 1312.7 nCPM)
- AXDND1: (cell type enhanced, 425.1 nCPM)
- RBCK1: (cell type enhanced, 286.3 nCPM)
- NUP35: (group enriched, 769.3 nCPM)
- BRD3OS: (cell type enhanced, 49.1 nCPM)
- FAM236A: (cell type enhanced, 15.4 nCPM)
- TAS1R1: (cell type enhanced, 30.2 nCPM)
- EBAG9: (cell type enhanced, 171.8 nCPM)
- SIGLEC16: (cell type enhanced, 18.5 nCPM)
- SCAF1: (cell type enhanced, 174.8 nCPM)
- MVD: (cell type enhanced, 165.4 nCPM)
- VAX1 (ventral anterior homeobox 1): (cell type enhanced, 3.1 nCPM)
- ORMDL3: (cell type enhanced, 536.7 nCPM)
- ENSG00000239395: (cell type enhanced, 6.9 nCPM)
- CCDC182: (group enriched, 233.7 nCPM)
- PRR9: (group enriched, 18.1 nCPM)
- ANKRD53: (cell type enriched, 814.5 nCPM)
- TEX50 (testis expressed 50): (cell type enhanced, 59.8 nCPM)
- LMO1: (cell type enhanced, 47.5 nCPM)
- CFAP61: (cell type enhanced, 215.1 nCPM)
- FBXW2: (cell type enhanced, 304.5 nCPM)
- TRBV10-3: (cell type enhanced, 2.5 nCPM)
- DCUN1D1: (cell type enriched, 24837.1 nCPM)
- SULT4A1: (cell type enhanced, 47.9 nCPM)
- NAA80: (group enriched, 7.1 nCPM)
- MAD2L2: (cell type enriched, 941.4 nCPM)
- CUL4B (cullin 4B): (cell type enhanced, 307.3 nCPM)
- MAEL: (cell type enhanced, 496.7 nCPM)
- C20orf144: (group enriched, 3595.9 nCPM)
- WDR38: (group enriched, 175.3 nCPM)
- SYNGR4: (cell type enhanced, 26.9 nCPM)
- SLC6A2: (cell type enhanced, 9.0 nCPM)
- CCDC136: (cell type enhanced, 3444.6 nCPM)
- CFAP263 (cilia and flagella associated protein 263): (group enriched, 229.6 nCPM)
- PSENEN (presenilin enhancer, gamma-secretase subunit): (cell type enhanced, 115.0 nCPM)
- CCDC70: (cell type enriched, 4602.3 nCPM)
- SLC22A14: (group enriched, 174.0 nCPM)
- RNF168: (cell type enhanced, 734.9 nCPM)
